# Gfo/Idh/MocA-like oxidoreductase domain containing

Organism: Homo sapiens
Source: HGNC gene groups

The Gfo/Idh/MocA protein family members have very low sequence identity but the 3D structures of the proteins are very similar, consisting of two main domains: an N-terminal dinucleotide-binding domain containing a typical Rossmann fold3 and a C-terminal α/β-domain participating in substrate binding and oligomerisation. [Note the BLVRA gene included here encodes a protein with the N-terminal, but not C-terminal domain].

Members (4):
GFOD1, GFOD2, DHDH, BLVRA

Identifier: HGNC group 2241
